Gene set: small-subunit processome
Species: Homo sapiens
Database: Enrichr library Jensen COMPARTMENTS
Set type: proteins located in a subcellular compartment
Resource: http://compartments.jensenlab.org/

Genes (31):
- DCAF13 (DDB1 and CUL4 associated factor 13)
- FBL (fibrillarin rRNA 2'-O-methyltransferase)
- HEATR1 (HEAT repeat containing 1)
- IMP3 (IMP U3 small nucleolar ribonucleoprotein 3)
- IMP4 (IMP U3 small nucleolar ribonucleoprotein 4)
- KRR1 (KRR1 small subunit processome component)
- MPHOSPH10 (M-phase phosphoprotein 10)
- NGDN (neuroguidin)
- NOC4L (nucleolar complex associated 4 homolog)
- NOL6 (nucleolar protein 6)
- NOP14 (NOP14 nucleolar protein)
- NOP56 (NOP56 ribonucleoprotein)
- NOP58 (NOP58 ribonucleoprotein)
- PDCD11 (programmed cell death 11)
- PWP2 (PWP2 small subunit processome component)
- RPS7 (ribosomal protein S7)
- RRP9 (ribosomal RNA processing 9, U3 small nucleolar RNA binding protein)
- SNU13 (small nuclear ribonucleoprotein 13)
- TBL3 (transducin beta like 3)
- UTP11 (UTP11 small subunit processome component)
- UTP14A (UTP14A small subunit processome component)
- UTP14C (UTP14C small subunit processome component)
- UTP18 (UTP18 small subunit processome component)
- UTP20 (UTP20 small subunit processome component)
- UTP23 (UTP23 small subunit processome component)
- UTP25 (UTP25 small subunit processome component)
- UTP3 (UTP3 small subunit processome component)
- UTP6 (UTP6 small subunit processome component)
- WDR3 (WD repeat domain 3)
- WDR36 (WD repeat domain 36)
- WDR46 (WD repeat domain 46)
